Organism: Homo sapiens
Source: ChEA3 tissue library, pancreas
Content: genes co-expressed with the factor in samples of this tissue

Co-expressed genes (300):
RFXAP, ARL2BP, IL17D, TSG101, DORIP1, GPATCH3, RP4-756H11.5, DNAJC8, ALKBH3, NUFIP1, CUTC, CLP1, PSMC1, DDX28, POLR2C, PEX19, RPA2, TSEN15, AFG2B, UCHL5, ABRAXAS2, ESD, NARS2, SLC25A38, ZNF689,
ILF2, RPLP1P6, SNRNP40, UBR7, RPS3, CDC123, GLOD4, PARS2, MIS12, ZSCAN32, DAP3, EMC8, NDUFAF1, ACOT1, EIF2B1, BRMS1L, AP000580.1, C10orf88, RBM22, CIAPIN1, TFB2M, ATF1, RWDD3, HEBP1, SNAPIN,
YEATS4, VDAC2, HNRNPR, PSMB5, AASDHPPT, KDM4D, ARV1, TSFM, SEPTIN7P9, TRMT5, ABCC6P2, BMS1P16, EIF3F, PARL, SNAP47, TEX30, MKRN2, PARP16, UBE2N, PEX11B, MARCHF5, DEXI, RIOX1, CENPS-CORT, PSMA1,
METTL18, MAGOH, RPS4XP16, PYM1, FAM24B, ZNF287, ATP5F1C, TTC4, FH, RFC5, MRPS31, UQCRC2, RAE1, MRPL46, RPL14P1, HIRIP3, PSMD11, SCCPDH, NAXE, PSMD4, GTF2F2, RPL18AP3, TMEM106C, TMEM39B, UBL7,
SAMM50, FDXACB1, RPL21P10, CMAS, CHCHD4, GLUD1P2, DCLRE1B, GPR19, CNOT8, RP11-89K11.1, SLC25A17, RPL6, DUSP12, TGDS, POLR2G, HMGN2, C8orf33, GTF3A, PCGF6, GPN3, ZNF416, SFXN4, RLIG1, STRAP, C11orf65,
MCMBP, RNF2, MRPL24, RPS13, TIGD3, TRMT61B, SDHAF2, ERH, KANSL2, TRIAP1, TEX12, C1QTNF9B, AC241377.1, RABIF, NDUFS3, CWC15, PPT1, DERA, SRSF9, SNRNP25, TOE1, INCA1, TMEM186, NIPA2, RPUSD2,
ZFP69B, BCCIP, HMGN4, YIPF1, UBE2G1, RPSAP19, MAD2L1BP, ADK, FAM241B, ALKBH2, TIPIN, NSL1, SF3A3, LYSET, RPL15P18, LCMT1, NDUFS2, MED19, EAPP, C3orf38, VPS26A, ZNF222, INTS12, MTERF3, IDH3A,
SIRAL1, TXNDC12, NIP7, DPPA3P2, HMBS, MIPEPP3, METAP2, GTF2E1, PUS3, RP11-203I16.7, ALG10, ARMC1, EIF2S1, MTCH2, PIH1D2, ZNF32, PLA2G12AP1, PPP1R8, MYL11, MRM2, KTI12, C17orf58, PFDN1, RAN, PARK7,
RPA1, LTAP1, DRC10, PSMA4, EEF2KMT, RTRAF, TIMM23, RP11-81A22.5, JKAMP, NRL, COX20, SKIC8, CUL1, NUDT15, RPP30, OVCA2, RPSAP54, RPS3P6, ZNF691, RP11-480G7.2, NIF3L1, ZNF485, DHRS4L1, EEF1B2P3, TDP1,
TOMM34, FCRLB, ERI3, HSPA14, DNAAF2, TRMT10A, ACTR6, ACADM, PPIH, ZNF232, SLC25A3, PSMB6, CNIH1, EIF3D, RPF1, PXMP2, MED4, WASHC2FP, CDADC1, SDHD, VAMP3, SARNP, NUP37, HCCS, DCTPP1,
TMX2, MRPL49, SNHG28, ZNF30, ZBTB9, NDRG3, ATP5PB, PWP1, SPG21, COPZ1, POLE3, SNRPA1, BLVRA, EEF1AKMT2, NANP, RP4-706A16.3, SEPHS1, APEX1, LA16C-306E5.2, ATPAF1, PDCL3, WDR53, THAP11, MZT1, TSN,
WARS2, IKZF5, LAMTOR1, OBI1, NBEAP3, SUMO1, MRPL9, MED6, PRCC, OAT, RP11-266K4.1, C11orf98, CRYL1, ACOT2, NUBP1, POLDIP2, FDX1, PRDX3, VPS72, EEF1AKMT1, LDLRAD3, AAGAB, TMLHE, ELP5, RP11-266L9.4

Transcription factor: ZNF174 (zinc finger protein 174)
